autosomal dominant intellectual developmental disorder
Homo sapiens, DISEASES (Jensen lab), knowledge channel; confidence from 1 to 5

A intellectual disability characterized by an autosomal dominant inheritance pattern.

Identifier: DOID:0060307
Synonyms: autosomal dominant intellectual disability; autosomal dominant mental retardation; autosomal dominant non-syndromic intellectual disability; autosomal dominant non-syndromic mental retardation
Parent terms: is a autosomal dominant disease; is a intellectual disability
Child terms with annotated genes: Koolen de Vries syndrome (1); autosomal dominant intellectual developmental disorder 5 (1); Schuurs-Hoeijmakers syndrome (1); Xia-Gibbs syndrome (1); Helsmoortel-Van Der Aa syndrome (1); autosomal dominant intellectual developmental disorder 29 (1); autosomal dominant intellectual developmental disorder 35 (1); White-Sutton syndrome (1); autosomal dominant intellectual developmental disorder 43 (1); Coffin-Siris syndrome (10); Houge-Janssens Syndrome (1)

Genes annotated directly: confidence 5, MedlinePlus (18):
- ADNP (activity dependent neuroprotector homeobox)
- AHDC1 (AT-hook DNA binding motif containing 1)
- ARID1A (AT-rich interaction domain 1A)
- ARID1B (AT-rich interaction domain 1B)
- ARID2 (AT-rich interaction domain 2)
- DPF2 (double PHD fingers 2)
- HIVEP2 (HIVEP zinc finger 2)
- PACS1 (phosphofurin acidic cluster sorting protein 1)
- POGZ (pogo transposable element derived with ZNF domain)
- PPP2R5D (protein phosphatase 2 regulatory subunit B'delta)
- SETBP1 (SET binding protein 1)
- SMARCA4 (SWI/SNF related BAF chromatin remodeling complex subunit ATPase 4)
- SMARCB1 (SWI/SNF related BAF chromatin remodeling complex subunit B1)
- SMARCC2 (SWI/SNF related BAF chromatin remodeling complex subunit C2)
- SMARCE1 (SWI/SNF related BAF chromatin remodeling complex subunit E1)
- SOX11 (SRY-box transcription factor 11)
- SOX4 (SRY-box transcription factor 4)
- SYNGAP1 (synaptic Ras GTPase activating protein 1)

Further genes annotated to more specific terms (1):
KANSL1
